variable cell size at division
Schizosaccharomyces pombe, PomBase single-locus phenotype annotations

A cell population phenotype in which cells in a population do not divide at a uniform size, although each cell divides to form equal-size daughter cells. Within one population, some cells may be larger and others smaller than normal (i.e. compared to wild-type cells under the same conditions).

Identifier: FYPO:0007474
Synonyms: increased variability of cell size in a vegetative population; variable cell size at division during vegetative growth; variable cell size at division, with equal-sized daughter cell formation; variable vegetative cell size at division
Parent terms: is a cell population phenotype
Child terms with annotated genes: variable cell size at division with subsequent division at abnormal size (2)

Genes whose perturbation gives this phenotype (9):
- aps1 (diadenosine 5',5'''-p1,p6-hexaphosphate hydrolase Aps1): aps1delta (deletion, microscopy) PMID:33419777
- cbf12 (DNA-binding transcription factor, CBF1/Su(H)/LAG-1 family Cbf12): cbf12+ (wild_type, Overexpression, microscopy) PMID:26366556
- cid12 (poly(A) polymerase Cid12): cid12delta (deletion, microscopy) PMID:33419777
- mga2 (IPT/TIG ankyrin repeat-containing transcription regulator): mga2delta (deletion, microscopy) PMID:33419777
- mid1 (anillin-related medial ring protein Mid1): mid1-9A (amino_acid_mutation, Not assayed or wild type, microscopy) PMID:30853434
- mms19 (TFIIH regulator Mms19): mms19delta (deletion, microscopy) PMID:33419777
- par1 (serine/threonine protein phosphatase PP2A regulatory subunit B-56 Par1): par1delta (deletion, microscopy) PMID:42613054
- pek1 (MAP kinase kinase Pek1): pek1delta (deletion, microscopy) PMID:33419777
- sft1 (SNARE protein Sft1): sft1delta (deletion, microscopy) PMID:33419777
